Organism: Homo sapiens
Source: miRecords validated targets

Validated targets (1):
- ARHGAP32 (Rho GTPase activating protein 32): PMID 18577589

microRNA: hsa-miR-132
